# Superior rectus atrophy

Organism: Homo sapiens
Source: Human Phenotype Ontology gene annotations

Atrophy of the superior rectus, the extraocular muscle whose primary function is to elevate the globe.

Genes with this phenotype in their diseases (2):
- KIF21A (kinesin family member 21A): congenital fibrosis of extraocular muscles type 1 (OMIM:135700)
- TUBB3 (tubulin beta 3 class III): fibrosis of extraocular muscles, congenital, 3A, with or without extraocular involvement (OMIM:600638)

Identifier: HP:0012242
Synonyms: Rectus superior atrophy
Parent terms: is a Abnormality of the extraocular muscles
